Pneumocystosis
Homo sapiens, Enrichr library Jensen DISEASES

Set type: genes associated with a disease
Resource: http://diseases.jensenlab.org/

Genes (12):
- CLEC7A (C-type lectin domain containing 7A)
- TBC1D23 (TBC1 domain family member 23)
- CD8A (CD8 subunit alpha)
- OPALIN (oligodendrocytic myelin paranodal and inner loop protein)
- CD40LG (CD40 ligand)
- MUC1 (mucin 1, cell surface associated)
- DHPS (deoxyhypusine synthase)
- ALB (albumin)
- ACTG1 (actin gamma 1)
- MT-CYB (mitochondrially encoded cytochrome b)
- DHFR (dihydrofolate reductase)
- SFTPD (surfactant protein D)
